Organism: Homo sapiens
Source: miEAA, GO Annotations indirect mature

microRNAs (95):
hsa-let-7a-5p, hsa-let-7b-5p, hsa-let-7c-5p, hsa-let-7d-5p, hsa-miR-101-3p, hsa-miR-103a-3p, hsa-miR-106a-3p, hsa-miR-107, hsa-miR-1184, hsa-miR-1263, hsa-miR-1301-5p, hsa-miR-130a-3p, hsa-miR-130b-3p, hsa-miR-1468-3p, hsa-miR-148a-3p, hsa-miR-148b-3p, hsa-miR-149-5p, hsa-miR-152-3p, hsa-miR-154-5p, hsa-miR-15a-5p, hsa-miR-15b-5p, hsa-miR-16-5p, hsa-miR-18a-5p, hsa-miR-192-5p, hsa-miR-195-5p,
hsa-miR-19a-3p, hsa-miR-19b-3p, hsa-miR-200a-3p, hsa-miR-21-5p, hsa-miR-215-5p, hsa-miR-218-5p, hsa-miR-221-3p, hsa-miR-222-3p, hsa-miR-25-3p, hsa-miR-26b-5p, hsa-miR-296-3p, hsa-miR-29a-3p, hsa-miR-29c-3p, hsa-miR-301a-3p, hsa-miR-301b-3p, hsa-miR-31-3p, hsa-miR-3155a, hsa-miR-3155b, hsa-miR-325, hsa-miR-330-3p, hsa-miR-3606-3p, hsa-miR-3613-3p, hsa-miR-3666, hsa-miR-374a-5p, hsa-miR-376a-5p,
hsa-miR-377-5p, hsa-miR-382-5p, hsa-miR-3928-3p, hsa-miR-411-5p, hsa-miR-424-5p, hsa-miR-425-5p, hsa-miR-4282, hsa-miR-4295, hsa-miR-4524b-3p, hsa-miR-454-3p, hsa-miR-4645-5p, hsa-miR-4673, hsa-miR-4705, hsa-miR-484, hsa-miR-497-5p, hsa-miR-498-5p, hsa-miR-5008-3p, hsa-miR-505-3p, hsa-miR-513a-3p, hsa-miR-513c-3p, hsa-miR-519a-3p, hsa-miR-519b-3p, hsa-miR-519c-3p, hsa-miR-548aj-5p, hsa-miR-548aw,
hsa-miR-548f-5p, hsa-miR-548g-5p, hsa-miR-548x-5p, hsa-miR-5701, hsa-miR-581, hsa-miR-582-5p, hsa-miR-586, hsa-miR-628-3p, hsa-miR-6502-5p, hsa-miR-6737-3p, hsa-miR-6800-5p, hsa-miR-6822-3p, hsa-miR-6838-5p, hsa-miR-6856-3p, hsa-miR-6889-3p, hsa-miR-7157-3p, hsa-miR-8069, hsa-miR-9-5p, hsa-miR-93-3p, hsa-miR-98-5p

microRNA set: global gene silencing by mRNA cleavage (GO:0098795)
